# regulation of actin polymerization or depolymerization

Organism: Macaca mulatta
Source: Gene Ontology annotations
Aspect: biological process
Evidence codes: IBA biological aspect of ancestor; IEA electronic annotation

Any process that modulates the frequency, rate or extent of the assembly or disassembly of actin filaments by the addition or removal of actin monomers from a filament.

Genes annotated directly (6):
- ARHGAP35 (Rho GTPase activating protein 35): involved in, IEA
- BRK1 (BRICK1 subunit of SCAR/WAVE actin nucleating complex): involved in, IBA
- CIT (citron rho-interacting serine/threonine kinase): involved in, IBA
- NAA80 (N-alpha-acetyltransferase 80, NatH catalytic subunit): involved in, IBA; IEA
- SWAP70 (switching B cell complex subunit SWAP70): involved in, IEA
- WAS (WASP actin nucleation promoting factor): involved in, IEA

Further genes annotated to more specific terms (106):
EPS8, CRACD, CAPZA1, CAPZA2, CFL2, ARHGAP28, BAG4, NCKAP1, PYCARD, MTPN, CYFIP2, PTK2B, LOC695267, WDR1, PRKCE, GBA2, A0A1D5Q2E8, FCHSD2, NCKAP1L, PLEK, PFN3, PLEKHH2, SH3BP1, FER, CAPZA3,
SCIN, BAIAP2L2, CDC42EP3, SLIT2, TWF2, ASB2, HIP1, PRKCD, GSN, SNX9, CCL26, ARF6, DAAM2, TMOD2, LMOD3, ARFGEF1, PFN2, ACTN2, UBE2D4, CDC42EP1, F2RL1, TMOD3, ARPC5L, CAPZB, VASP,
CTTN, ABITRAM, KANK1, RASA1, CYRIA, TWF1, VILL, ESAM, SSH1, CARMIL2, NCK1, LMOD2, FLII, HIP1R, BAIAP2L1, PFN1, PLEKHG2, CYFIP1, ARHGAP18, KANK2, PIK3CA, CCL11, C7H15orf62, CAPG, DBN1,
PAK3, TLR9, VIL1, HAX1, HCLS1, CSF3, TMOD1, SSH3, TMOD4, NCK2, MYADM, KANK4, ARHGAP40, AVIL, KANK3, SSH2, LATS1, FCHSD1, ADD1, LMOD1, CCL21, CARMIL1, CERS5, ARPC5, ADD2,
EVL, ADD3, BAIAP2, COTL1, CYRIB, CDC42EP4

Identifier: GO:0008064
Parent terms: is a regulation of actin filament length; is a regulation of actin filament organization
Regulates: regulates actin polymerization or depolymerization
Child terms with annotated genes: regulation of actin filament polymerization (97); regulation of actin filament depolymerization (40)
